Organism: Homo sapiens
Source: Enrichr library Rummagene transcription factors
Set type: gene sets mined from supplementary tables of open-access papers
Resource: https://rummagene.com/

Genes (79):
EYA1, AKT1, ZNF580, SRSF6, EGFL7, NF1, MST1, SIRT6, NME1-NME2, PLCG1, ADAM17, RTN4, CFLAR, SP1, HIF1A, CYBA, STAT3, AGGF1, PDPK1, XBP1, GLUL, VASH2, OSR2, JCAD, STOX1,
NRAS, MST1L, ATP7A, PDCL3, HMOX1, CTNNB1, MTOR, PDCD6, NME2P1, JUN, BMPR2, PDPK2P, FGFR1, BAD, F3, ECM1, HMGB1, TGFBR1, HMGB2, RREB1, IQGAP3, PRKCA, RPTOR, TNFAIP3, WDR48,
MAP2K5, KDM5B, HRAS, MYDGF, VEGFA, NME1, NME2, MED1, GATA2, STXBP4, BMPR1A, VEGFB, B4GALT1, PRKD2, PPP1R16B, NOTCH1, TGM1, APLN, STAT5A, ITGA4, NOG, SIRT1, ANG, TGFB1, ID1,
ARNT, RICTOR, CCL5, SCG2

Set: PMC6604319-13072 2019 278 MOESM3 ESM.xlsx-GSEA TET2-Unnamed 6 TET2
Study: PMC6604319
